Disease: intellectual developmental disorder, autosomal dominant 3
Species: Homo sapiens
Database: GenCC gene-disease validity submissions
Identifier: MONDO:0012946

Genes (1):
- CDH15 (cadherin 15): limited (autosomal dominant, Ambry Genetics); limited (autosomal dominant, Labcorp Genetics (formerly Invitae)) PMID:19012874 PMID:22825934; limited (autosomal dominant, G2P) PMID:19012874 PMID:26506440
